microRNA set: CACNG7
Species: Homo sapiens
Database: miEAA, miRTarBase mature

microRNAs (12):
- hsa-miR-3173-3p
- hsa-miR-7-5p
- hsa-miR-4786-3p
- hsa-miR-766-5p
- hsa-miR-599
- hsa-miR-765
- hsa-miR-6891-5p
- hsa-miR-1272
- hsa-miR-224-5p
- hsa-miR-580-5p
- hsa-miR-3682-3p
- hsa-miR-3161
